Gene set: Side of membrane
Species: Homo sapiens
Database: Enrichr library Jensen COMPARTMENTS
Set type: proteins located in a subcellular compartment
Resource: http://compartments.jensenlab.org/

Genes (397):
CD200R1L, TRPM8, IL33R, RHOA, FCER2, JUP, CA4, CTLA4, GM2A, GNRH1, ITGA5, PCSK9, GGT1, PLG, GSR, EFNA5, FCGR3A, HLA-DRB5, GGT5, SCNN1G, HLA-DRB1, LDLR, KCNJ5, RAB21, CARMIL2,
YES1, AQP4, FES, ITGB6, ITGA6, SLC22A11, PDCD1, HLA-C, GGTLC1, CDH5, SRC, TGFBR3, DLG1, LAG3, RASA2, DLG4, CD86, MS4A1, GNAI1, RGS8, CSK, RAB5A, GNAT3, TEC, P2RY12,
TNK1, ITGAV, THBS1, MUC17, KCNIP1, FOLR1, PGM5, HLA-DPA1, CCR1, IL2RB, ECE1, GNA15, KLRK1, PTPN3, B2M, HSPA8, CD28, FCRL6, LCK, NTSR1, PTK6, SDC1, MATK, IL31RA, FGG,
P4HB, TNK2, ATP6AP2, ICAM1, STYK1, ESYT2, TF, IL13, ATP2B1, GNG13, PTPN1, GNA14, GGT2P, ITGA2, NF1, ALCAM, CXCR5, DIABLO, ADA, CTSV, TNFRSF13C, PTK2, UMODL1, CD36, CANX,
SPPL2C, ABCA1, SCNN1B, GNGT2, FERMT2, CDH1, BORCS5, FCN1, ENOX2, CD19, DNAI2, TMC1, ANTXR1, BDH1, P2RX1, MCAM, CD27, RGS6, S100A6, CD3E, RACGAP1, RTN4RL2, LRRK2, SLAMF1, CD74,
TGM3, NUCB1, ITGA2B, TNF, CHMP4A, CHMP4B, LDLRAP1, TNFRSF11A, EZR, ITGA1, GNAI3, ABL2, PTPN22, CACNB4, LYN, PKP4, JAK2, CD5, ATP2A2, NPHS2, BLK, GGT7, EXOC1, GNG10, ASPSCR1,
SNX5, CD79B, SCUBE1, AMOT, CD59, GNG7, PTPRC, JAK3, SYK, TRPV1, GNA12, CHUK, SEMA7A, GNAS, GNAI2, BTK, FARP1, GNAT2, F3, CD79A, IL2RA, RGS9, IL6, CCR5, CD83,
GNGT1, SPPL2A, CXCR3, CD2, RASAL1, FRK, IL6ST, BCAP31, TIAM1, TH, MIEN1, B4GALT1, SYNGAP1, DAB2IP, CD200R1, CAV2, P2RX7, IL7R, GEM, S1PR1, GNAZ, IL12RB2, VCAM1, RASA3, KCNJ3,
RGS1, GNAT1, PKD2, GNG8, LAMP1, SERPINA5, ZAP70, TMEM123, CD40LG, TAPBP, TNFRSF9, SPN, IKBKB, TAS2R16, EEF1A1, MAP3K5, CD4, GGTLC3, RASAL2, GFAP, MS4A2, HEG1, GNAO1, KCNAB2, TLR4,
HCK, GPIHBP1, FGB, CDH13, SELP, IQGAP1, CALR, GNG2, TFR2, EEF1A2, IL2RG, FLT3LG, ANPEP, RNF31, CD14, CHRNB2, ITGA3, SPAM1, NCAM1, CLPTM1, CUBN, SPTA1, FASLG, CD8B, ITK,
HTRA2, ASTN1, GGTLC2, CD274, GFRA3, PDPN, ITGB1, GLRA1, JAK1, F10, GP1BA, SRMS, ABCG1, PTK2B, TRAF3, KCNAB1, HLA-DPB1, PKHD1, MFGE8, IFNG, CLCN3, TXK, FCER1G, KRAS, CNR2,
ACP1, RASAL3, ENPEP, CHRNA4, RTN4RL1, LILRB1, MYZAP, RASA4, CXCL12, GNG11, GGT6, ADGRA3, ESYT3, BMPR1A, G6PD, ANXA5, HLA-B, CD40, BIRC2, HLA-E, NRCAM, GNG5, TNFRSF13B, SPTB, RASA1,
ACE, FGF8, ENG, PTPN4, MAP2K2, NLGN1, GNG12, ICOS, SERPINE2, GPC4, MCF2L, STAB2, RGS7, HFE, GNG4, RGS2, CD34, HYAL2, CCR7, BCAM, VTCN1, CYTH1, CYTH3, FGA, TYK2,
TFRC, DSG1, KIT, IGLL5, RGS11, IL4, SHROOM4, CD244, CD69, TRAF5, TGFBR2, PTPN7, EPHA5, HLA-DQA2, IL17A, HLA-DRA, TNFRSF14, FOLR2, BMX, TRAF2, RASA4B, GNB1L, ABL1, ANTXR2, FCER1A,
FER, SHPK, DTNA, THY1, SNX9, IL12RB1, CD8A, CYLD, GNG3, SPPL3, SPA17, CD80, FYN, SLC2A4, GNA13, RBSN, ALOX15, ITGAE, CCR4, HLA-F, FGR, HLA-G, CD276, FAS, CD33,
SNX18, DNAJA1, PTEN, SELL, CXCL10, CD226, PTP4A1, ERRFI1, GNB1, IGLL1, HM13, ANXA1, KLRD1, ADGRE1, PLET1, TRAF6, ADAM9, CEACAM5, CXCL9, HLA-A, CD9, CDK16
